GO term: miRNA binding
Species: Caenorhabditis elegans
Database: Gene Ontology annotations
Description: Binding to a microRNA, a 21-23 nucleotide RNA that is processed from a stem-loop RNA precursor (pre-miRNA) that is encoded within plant and animal genomes.
Identifier: GO:0035198
Synonyms: microRNA binding
Parent terms: is a regulatory RNA binding
Aspect: molecular function
Evidence codes: IBA biological aspect of ancestor; IPI physical interaction; ISS sequence or structural similarity

Genes annotated directly (3):
- alg-1 (Protein argonaute-1): enables, IPI with let-7 PMID:19734881; IBA
- lin-41 (Protein lin-41): enables, ISS
- alg-2 (Protein argonaute-1): enables, IPI with let-7 PMID:19734881; IBA

Genes annotated directly: enables, IBA (16):
alg-3, alg-4, alg-5, csr-1, ergo-1, hrde-1, nrde-3, ppw-1, ppw-2, rde-1, sago-1, sago-2, wago-1, wago-10, wago-4, wago-5
